# hepatic duct development

Organism: Danio rerio
Source: Gene Ontology annotations
Aspect: biological process
Evidence codes: IMP mutant phenotype

The progression of the hepatic duct over time, from its formation to the mature structure. The hepatic duct is the duct that leads from the liver to the common bile duct.

Genes annotated directly (1):
- slx4 (SLX4 structure-specific endonuclease subunit homolog (S. cerevisiae)): acts upstream of or within, IMP PMID:25947162

Identifier: GO:0061011
Parent terms: is a common bile duct development
